# Ocular Rosacea

Organism: Homo sapiens
Source: DisGeNET, all sources
Class: Disease or Syndrome

Score below 0.1, mostly text-mined (12):
CAMP, CRK, MAPK14, DEFB4A, MMP9, MAPK1, AIMP2, GRAP2, AHSA1, RNF19A, POLDIP2, DEFB4B

UMLS: C0406486
